# renal/urinary system inflammation

Organism: Mus musculus (genes given as human orthologs)
Source: Harmonizome dataset MPO Gene-Phenotype Associations
Set type: phenotype
Association: gene-phenotype associations from phenotyping studies of knockout mice
Measurement: association by various assays depending on phenotype

local accumulation of fluid, plasma proteins, and leukocytes in the renal/urinary system; may involve inflammation of the urethra, urinary bladder, ureters or kidneys (Mammalian Phenotype Ontology, MP_0011762)

Genes (141):
GLIS2, SCTR, IL12RB2, FCGR2B, MAF, RPL22, COL4A5, CD1D, PTGS2, CDKN1A, MEP1A, GPX7, ESR2, NOS3, CORO1A, POLB, RO60, PKN1, GADD45A, TRPV1, TNFRSF13B, SYK, NFE2L2, EFS, APRT,
RASSF5, TNS2, HMOX1, MET, CEBPB, GSTK1, MARK2, WT1, IGHM, MTUS1, CFH, SPTA1, TANK, CHRNA3, CD72, TOP3B, PTPN22, TUSC2, PDSS2, CCR1, TP63, SLC2A9, XDH, SPTB, C3,
PLCG2, SIRT1, TNIP1, GDNF, MAN2A1, C1QA, CRIM1, SMAD3, TREX1, UOX, RELB, ACE, SIAE, HR, SOCS1, NFAT5, WAS, GOLM1, DNASE1, TLR8, GNB1L, LAT, SGPL1, RC3H1, RASGRP1,
TNS1, ESR1, ANK1, PSAP, SCARF1, F2RL1, PTPRC, CD151, WDR83, ABCA1, CXCR3, SERPINE1, REN, E2F2, TIPARP, PDCD1, C4A, ASH1L, PIK3C2A, TRPV5, FAH, TNFAIP3, FASLG, ALMS1, IFNG,
C1GALT1, PRKCD, AGT, DTX1, MDK, SLC26A1, FOXO3, BCL2L11, ARID5B, MGAT2, GNE, GATA5, APCS, SLC12A1, GRHPR, FAS, HTR3A, SLC3A1, DCN, GPR132, SCARA5, WWTR1, SLC7A9, GADD45B, COL4A3,
LAMB2, PGM3, UNC93B1, IKZF3, MTA2, AHR, LRRK2, SLC19A3, NPHP3, PKD1, KIT, ARHGDIA, LYN, TRAF3IP2, MMUT, MAP3K14

Link: http://www.informatics.jax.org/searches/Phat.cgi?id=MP:0011762
